Set: Benign neoplasm of liver
Species: Homo sapiens
Database: Enrichr library DisGeNET
Set type: genes associated with a disease
Resource: https://www.disgenet.org

Genes (10):
- AFP (alpha fetoprotein)
- PCNA (proliferating cell nuclear antigen)
- TBC1D9 (TBC1 domain family member 9)
- IGF2 (insulin like growth factor 2)
- ICAM1 (intercellular adhesion molecule 1)
- MKI67 (marker of proliferation Ki-67)
- STAT3 (signal transducer and activator of transcription 3)
- HNF1A (HNF1 homeobox A)
- ABCB1 (ATP binding cassette subfamily B member 1)
- MIB1 (MIB E3 ubiquitin protein ligase 1)
